Organism: Drosophila melanogaster
Source: Alliance of Genome Resources curated wild-type expression

Genes expressed here (2):
- ppk (pickpocket): (adult stage, in situ reporter) PMID:32770059
- Gr32a (Gustatory receptor 32a): (adult stage, in situ reporter) PMID:32770059

Structure: adult abdominal nerve to the uterus
Paired nerve that branches from the abdominal nerve trunk and projects to the uterus where it innervates both the extrinsic muscles and the circular muscle fibers. One branch projects to the inner layers of the uterus.
Identifier: FBbt:00007337
Synonyms: AbNvUt
Parent terms: is a adult abdominal nerve; is a female-specific anatomical entity
